# sympathetic ganglion development

Organism: Homo sapiens
Source: Harmonizome dataset GO Biological Process Annotations 2023
Set type: biological process
Association: gene-biological process associations from curated gene annotations
Measurement: association by literature curation

The process whose specific outcome is the progression of a sympathetic ganglion over time, from its formation to the mature structure. (Gene Ontology, GO_0061549)

Genes (9):
SEMA3F FZD3 ASCL1 SEMA3A NELL2 CTNNB1 NELL1 PHOX2B INSM1

Link: http://amigo.geneontology.org/amigo/term/GO_0061549
